THAP4 (Homo sapiens): relations recorded in curated interaction databases

THAP4 interacts with ACTB (IntAct/BioGRID) [PMID 28514442]; ACTBL2 (IntAct/BioGRID) [PMID 28514442]; AGTRAP (IntAct/BioGRID) [PMID 32296183]; AIFM1 (IntAct/BioGRID) [PMID 28514442]; AIG1 (IntAct/BioGRID) [PMID 32296183]; ALOX12B (BioGRID) [PMID 33961781]; AMD1 (IntAct/BioGRID) [PMID 32296183]; ANKRD46 (IntAct/BioGRID) [PMID 32296183]; APP (BioGRID) [PMID 21244100, 21832049]; ARG1 (BioGRID) [PMID 33961781]; ATRX (BioGRID) [PMID 34162889]; BSND (IntAct/BioGRID) [PMID 32296183]; CACNG1 (IntAct/BioGRID) [PMID 32296183]; CD81 (IntAct/BioGRID) [PMID 32296183]; CDSN (BioGRID) [PMID 33961781]; CHCHD4 (BioGRID) [PMID 33961781]; CLCA4 (BioGRID) [PMID 32296183]; CMTM5 (IntAct/BioGRID) [PMID 32296183]; CMTM7 (IntAct/BioGRID) [PMID 32296183]; COL4A5 (IntAct/BioGRID) [PMID 32296183]; CORO2A (BioGRID) [PMID 26186194, 33961781]; CPNE2 (IntAct/BioGRID) [PMID 32296183, 33961781]; CPNE7 (BioGRID) [PMID 33961781]; CST6 (BioGRID) [PMID 33961781]; CTSA (BioGRID) [PMID 32296183].
THAP4 interacts with CYP4F2 (IntAct/BioGRID) [PMID 32296183]; DGAT2L6 (IntAct/BioGRID) [PMID 32296183]; ESR2 (BioGRID) [PMID 29509190]; FKBP7 (IntAct/BioGRID) [PMID 32296183]; FOCAD (BioGRID) [PMID 35831314]; GFER (IntAct/BioGRID) [PMID 28514442]; GIMAP1 (IntAct/BioGRID) [PMID 32296183]; GPR37L1 (IntAct/BioGRID) [PMID 32296183]; H1-1 (IntAct/BioGRID) [PMID 30021884]; H4C1 (BioGRID) [PMID 30804502]; H4C11 (BioGRID) [PMID 30804502]; H4C12 (BioGRID) [PMID 30804502]; H4C13 (BioGRID) [PMID 30804502]; H4C14 (BioGRID) [PMID 30804502]; H4C15 (BioGRID) [PMID 30804502]; H4C16 (BioGRID) [PMID 30804502]; H4C2 (BioGRID) [PMID 30804502]; H4C3 (BioGRID) [PMID 30804502]; H4C4 (BioGRID) [PMID 30804502]; H4C5 (BioGRID) [PMID 30804502]; H4C6 (BioGRID) [PMID 30804502]; H4C8 (BioGRID) [PMID 30804502]; H4C9 (BioGRID) [PMID 30804502]; HAL (BioGRID) [PMID 33961781]; HNRNPL (BioGRID) [PMID 28611215].
THAP4 interacts with HSP90AA1 (BioGRID) [PMID 22939624]; HSP90AB1 (IntAct) [PMID 22939624]; HSPA2 (IntAct/BioGRID) [PMID 28514442]; HSPA8 (IntAct/BioGRID) [PMID 28514442]; IGFBP5 (IntAct/BioGRID) [PMID 32296183]; LAT (IntAct/BioGRID) [PMID 32296183]; LCOR (IntAct) [PMID 35914814]; LORICRIN (BioGRID) [PMID 33961781]; LPAR3 (IntAct/BioGRID) [PMID 32296183]; MAL2 (IntAct/BioGRID) [PMID 32296183]; MAPK6 (IntAct/BioGRID) [PMID 21900206]; MOB4 (IntAct) [PMID 16169070]; MS4A1 (IntAct/BioGRID) [PMID 32296183]; NDRG4 (IntAct/BioGRID) [PMID 32296183]; PLP2 (IntAct/BioGRID) [PMID 32296183]; PPP1R15A (IntAct) [PMID 29109149]; PRNP (BioGRID) [PMID 36543142]; RMDN2 (IntAct/BioGRID) [PMID 32296183]; RTP2 (IntAct/BioGRID) [PMID 32296183]; SCAMP1 (IntAct/BioGRID) [PMID 32296183]; SERPINA12 (BioGRID) [PMID 33961781]; SERPINB7 (BioGRID) [PMID 33961781]; SLC25A13 (HPRD) [PMID 16169070]; SLC30A8 (IntAct/BioGRID) [PMID 32296183]; SYP (IntAct/BioGRID) [PMID 32296183].
THAP4 interacts with TGM1 (BioGRID) [PMID 33961781]; TGM3 (BioGRID) [PMID 33961781]; TMEM107 (IntAct/BioGRID) [PMID 32296183]; TMEM60 (IntAct/BioGRID) [PMID 32296183]; TMEM86A (IntAct/BioGRID) [PMID 32296183]; TMEM86B (IntAct/BioGRID) [PMID 32296183]; TNFRSF10D (IntAct/BioGRID) [PMID 32296183]; TNIK (IntAct) [PMID 31413325]; TPD52 (IntAct/BioGRID) [PMID 32296183]; TRADD (IntAct/BioGRID) [PMID 30561431]; TRIM25 (BioGRID) [PMID 29117863]; TRIM54 (BioGRID) [PMID 31391242]; TTPA (IntAct/BioGRID) [PMID 32296183]; YIPF6 (IntAct/BioGRID) [PMID 32296183]; ZRANB1 (BioGRID) [PMID 35944360].